tau-protein kinase activity
Homo sapiens, Gene Ontology annotations

Catalysis of the reaction: ATP + tau-protein = ADP + O-phospho-tau-protein on serine and threonine residues.

Identifier: GO:0050321
Synonyms: [Tau protein] kinase activity
Parent terms: is a protein serine/threonine kinase activity
Aspect: molecular function
Evidence codes: EXP inferred from experiment; IBA biological aspect of ancestor; IDA direct assay; IEA electronic annotation; IMP mutant phenotype; ISS sequence or structural similarity; NAS non-traceable author statement; TAS traceable author statement

Genes annotated directly (22):
- BRSK1 (BR serine/threonine kinase 1): enables, IDA PMID:21985311; NAS PMID:28386764; IEA; ISS; 1 more
- BRSK2 (BR serine/threonine kinase 2): enables, IDA PMID:21985311; NAS PMID:28386764; IEA; ISS; 1 more
- CDK5 (cyclin dependent kinase 5): enables, NAS PMID:28386764; ISS
- CSNK1D (casein kinase 1 delta): enables, EXP PMID:14761950; IDA PMID:16618118; EXP PMID:17562708; IEA
- DYRK1A (dual specificity tyrosine phosphorylation regulated kinase 1A): enables, NAS PMID:28386764
- FYN (FYN proto-oncogene, Src family tyrosine kinase): enables, NAS PMID:28386764
- GSK3A (glycogen synthase kinase 3 alpha): enables, TAS PMID:19366350; NAS PMID:28386764; IEA
- GSK3B (glycogen synthase kinase 3 beta): enables, IDA PMID:14690523; IDA PMID:16365045; NAS PMID:28386764; IEA; 1 more
- MARK1 (microtubule affinity regulating kinase 1): enables, IMP PMID:23666762; NAS PMID:28386764; IEA; ISS
- MARK2 (microtubule affinity regulating kinase 2): enables, IMP PMID:23666762; NAS PMID:28386764; IEA; ISS; 2 more
- MARK3 (microtubule affinity regulating kinase 3): enables, IMP PMID:23666762; NAS PMID:28386764; IBA; IEA
- MARK4 (microtubule affinity regulating kinase 4): enables, IDA PMID:14594945; IMP PMID:23666762; IMP PMID:27708431; NAS PMID:28386764; 2 more
- PHKG1 (phosphorylase kinase catalytic subunit gamma 1): enables, IEA
- PHKG2 (phosphorylase kinase catalytic subunit gamma 2): enables, TAS PMID:8999860
- PRKAA1 (protein kinase AMP-activated catalytic subunit alpha 1): enables, NAS PMID:28386764; IEA; ISS
- ROCK1 (Rho associated coiled-coil containing protein kinase 1): enables, NAS PMID:28386764
- ROCK2 (Rho associated coiled-coil containing protein kinase 2): enables, NAS PMID:28386764
- SIK3 (SIK family kinase 3): enables, IBA
- TAOK1 (TAO kinase 1): enables, NAS PMID:28386764
- TAOK2 (TAO kinase 2): enables, NAS PMID:28386764
- TTBK1 (tau tubulin kinase 1): enables, IDA PMID:16923168; IEA
- TTBK2 (tau tubulin kinase 2): enables, TAS (has input MAPT) PMID:26323690; NAS PMID:28386764; IEA
